increased intestinal adenoma incidence
Mus musculus (genes given as human orthologs), Harmonizome dataset MPO Gene-Phenotype Associations

greater than the expected number of a benign epithelial neoplasm with a glandular organization arising in the small and/or large intestine, occurring in a specific population in a given time period (Mammalian Phenotype Ontology, MP_0002404)

Link: http://www.informatics.jax.org/searches/Phat.cgi?id=MP:0002404
Set type: phenotype
Association: gene-phenotype associations from phenotyping studies of knockout mice
Measurement: association by various assays depending on phenotype

Genes (19):
- APC (APC regulator of Wnt signaling pathway)
- B3GNT6 (UDP-GlcNAc:betaGal beta-1,3-N-acetylglucosaminyltransferase 6)
- CDX2 (caudal type homeobox 2)
- CTNNB1 (catenin beta 1)
- DCC (DCC netrin 1 receptor)
- HELQ (helicase, POLQ like)
- MEN1 (menin 1)
- MLH1 (mutL homolog 1)
- MSH6 (mutS homolog 6)
- NUAK2 (NUAK family kinase 2)
- PAX6 (paired box 6)
- POLD1 (DNA polymerase delta 1, catalytic subunit)
- POLE (DNA polymerase epsilon, catalytic subunit)
- SMAD4 (SMAD family member 4)
- STK11 (serine/threonine kinase 11)
- TCF7 (transcription factor 7)
- TNK1 (tyrosine kinase non receptor 1)
- TP53 (tumor protein p53)
- TPX2 (TPX2 microtubule nucleation factor)
